Organism: Homo sapiens
Source: Human Phenotype Ontology gene annotations

Genes with this phenotype in their diseases (1):
- MVK (mevalonate kinase): mevalonic aciduria (OMIM:610377)

Phenotype: Morbilliform rash
An exanthema consisting of widespread pink-to-red macules (flat spots of 2-10 mm in diameter) or papules (red bumps) that blanch with pressure. The macules and papules may cluster and merge to form sheets over several days.
Identifier: HP:0012282
Parent terms: is a Exanthem
